Sry-delta (Serendipity delta) (part 2 of 2)
Drosophila melanogaster, GTRD 18.06

Method: at least one ChIP-seq meta-cluster of the factor in the promoter, -1000 to +100 bp from the transcription start site

Bound genes, continued:
SMC1, Sap30, FBgn0030294, RasGAP1, CG45100, CG31041, CG1354, CG34039, CG12155, PIG-Z, RpL23, Lon, dgt4, Papst2, Tbcd, Vps29, shi, Kr-h2, ArfGAP3, CG7872, Dgkepsilon, Dis3, CG8419, RN-tre, CG11811,
Nsun2, SMC6, SNRPG, AP-1-2beta, CG11454, Lnpk, CG17202, CG7379, robo1, lncRNA:CR45693, Smug, lncRNA:CR43242, Pex5, chn, CG33695, Naa40, CG15892, dup, mus301, CG1764, FBgn0259195, MED25, mir-2501, X11L, Pif1A,
CG42365, CkIIbeta, XRCC1, RpS15, Pp1alpha-96A, CG17078, Rubicon, CG4820, Ykt6, Bin1, CG17019, pr, S6KL, Sin3A, CG31460, Appl, pre-mod(mdg4)-C, HemK1, Naa60, HDAC1, CG4318, sturkopf, Zmynd8, Atg16, CG8064,
asRNA:CR43467, CG42806, CG34126, Nse1, Aef1, snoRNA:SC35-b, CG10347, Creld, scaRNA:MeU5-C46, CG3552, CG4101, CG1635, nonC, mRpL1, c12.2, Nedd8, PolA1, RhoGAP1A, ohgt, CG32452, CG5989, CG5793, Nuak, CG10600, Uba1,
CG16711, Msp300, eIF4A, CG4230, RpL7-like, Aduk, Papss, snoRNA:Me28S-A774b, Hsp110, Rho1, Tgs1, Pep, Dbp45A, Elp3, eIF3a, Ptp61F, porin, Cht2, Mhcl, morgue, MYPT-75D, Mkk4, Phae1, CG15390, CG15747,
Xpd, Trp1, CG6785, CG7182, Sf3b2, Nprl3, CG45085, HIP, chif, CG7376, Sf3b3, CLIP-190, CG14252, CG4853, CG11617, RpL30, CG8833, CG31974, CG17230, Nup93-2, SERCA, spag, snoRNA:Me28S-A1322, aux, AnxB11,
CG1671, RpL38, AnxB10, Vps45, Der-2, CG9727, twin, Ubr1, Mob3, CG1792, timeout, Ufl1, HtrA2, Tm1, CtsL4, unc-13, CG2818, dor, Mbs, mRpL21, Kap3, myo, Usp30, Pex19, frc,
CG8230, Gpat4, Noc2, tamo, Raf, CG30020, RpL19, Mnat9, Aptx, CG13742, Rcd4, FBgn0259705, CG13760, Arf1, ds, atos, eIF2Bbeta, snoRNA:Psi28S-2648, geminin, Hsc20, CG30015, Xpc, put, Vha55, eIF4E6,
Hacl, Mfap1, SA1, Nulp1, Ahcy, asRNA:CR43786, Snx27, CG42306, m-cup, SMSr, alpha-Man-Ib, Vha68-2, dod, CG3808, EloA, Fign, SdhBL, CG3632, l(2)k05819, Hem, RpL34a, Smg6, PRL-1, AspRS, IFT52,
Taf3, CG17636, Prp3, Oatp30B, CG7601, Hers, Orc5, frj, CG43066, Tes, mRpL40, CG14341, CG32313, CG12301, lncRNA:CR45201, snoRNA:M, Art3, Fbw5, Pbp95, Sirt4, CG15111, CG5973, Asap, Usp14, pigs,
MED10, Mekk1, rno, wapl, Rab1, rumi, CG31957, Ras64B, Hcf, Ant2, CG13014, sp3, hrg, fy, IFT43, asRNA:CR44982, CG10602, pre-mod(mdg4)-P, CG15891, CG31922, CG7218, Hmgs, U2A, CG3085, lncRNA:CR31044,
qkr58E-2, Apc, CG14210, rdx, rb, Src64B, Trm1, ppk29, CG12096, Setd3, CG13601, Chrac-16, p53, PhKgamma, CG12121, Spt3, PIG-L, CG7840, Agps, CG32436, Seipin, NimC4, CG11122, CG9356, dao,
indra, CG14322, CaBP1, CG9948, scu, Syx17, CG6015, hppy, CG4049, BBS1, CG17658, Tsp42El, coil, CG8032, lncRNA:CR43918, CG5274, NAT1, mRpS10, Abcd3, mrn, HnRNP-K, CG8366, alpha4GT1, lncRNA:CR43995, Usp2,
snoRNA:Me28S-A2113, E(var)3-9, RecQ5, CG32554, Acat1, nwk, Zip48C, Tom40, usp, CG14434, CG10516, pad, FBgn0265190, RhoU, Trmt6, Rab27, stx, Pcyt1, Taf10, CG3815, ref(2)P, ND-B8, Capr, stwl, Sas-6,
CG15465, CG10340, p47, Dhdds, CG18128, MBD-R2, CG11168, Megf8, CG3760, Bruce, mir-4942, Gp150, Pkc98E, tRNA:Tyr-GTA-1-7, CG44000, Asator, MFS15, D1, Nop17l, Gpdh1, lute, mRpS14, Mitofilin, CG17219, fal,
CG42268, CG8249, Vinc, Ars2, Fit2, ND-B14.5A, UbcE2H, CG15073, CG3436, CG44838, CG7484, FBgn0285962, CG9581, barc, CG7639, tRNA:Trp-CCA-2-6, Pus10, CG8814, wcy, CG15118, Rab11, mdlc, AP-1sigma, asRNA:CR46262, dome,
PKD, CG12016, TRAM, CG7564, MAPk-Ak2, CG16753, ncm, CG14969, CG4390, TBC1d7, CCT8, CG14352, CG2006, hfp, l(2)34Fd, dpa, Gapvd1, otu, lncRNA:CR44809, Ets96B, snoRNA:Psi18S-1275, jagn, mEFG1, CG1172, Nep1,
Mad, CG17648, CG10804, CG11360, RhoGDI, CG10222, CG11247, Arpc1, Golgin245, pira, RNaseZ, CG14971, yin, mir-2491, Mrm2, CG9853, snRNA:U1:95Ca, eEF1gamma, rept, lncRNA:CR46257, Uch-L5, fs(1)N, Incenp, Ttc19, Su(H),
tty, beta-PheRS, Lipt2, Klp98A, CG3434, lncRNA:CR33218, CG3420, CG42340, RpS4, CR43361, Kif3C, CG7728, l(1)G0320, p38a, ftz-f1, Hydr1, p38b, CG4313, CG4294, Vap33, Nca, CG7744, CG2247, mRpS18A, snoRNA:Me28S-U3344a,
CG12204, lncRNA:CR44392, CG10898, eff, Fen1, TBC1D23, CG13667, CG32280, CG10802, CG6678, Ent2, sug, CG9150, wfs1, BRWD3, CG11964, CG4332, Pop1, ash2, CG11109, CG42516, asRNA:CR45612, CG8778, FBgn0267912, CG8132,
CG17977, foi, CG1571, mxt, Lrr47, kis, NaPi-III, eEF5, slmb, Sar1, CG9578, GAA1, FBgn0263755, CG18549, Paip2, Zif, Dys, pbl, cdi, CG11694, CR42875, Gar1, FRG1, Fancd2, Axn,
CG3165, CG15120, Atet, ND-51, l(2)k01209, RhoGAP19D, Dlip3, Fibp, Nf1, Spc105R, Fur1, Sbds, didum, FBgn0053199, pan, Cdk8, CycK, CG8298, Mur2B, asRNA:CR46070, SLC5A11, mRpL39, lncRNA:CR31840, bves, kz,
mRpL23, CheB93a, RpL29, CG14767, Su(var)2-HP2, Pef, Nrg, Fer2LCH, PPP4R2r, CG31100, CG11309, CG11030, CanB, CG7966, Fatp1, pre-mod(mdg4)-J, CG8788, CG6843, pll, HmgZ, Sbf, prage, Vha100-1, CG1941, RtcB,
Gyf, CG42512, Scamp, CG42526, CG6700, lncRNA:CR45168, Nup358, snoRNA:gcl-a, Cse1, CG1951, Sirt2, Usp12-46, ClC-c, Rad23, Hsp68, CG11456, Pmi, Pka-R1, scny, lncRNA:CR44103, sloth2, Ndfip, snf, CkIIalpha-i1, Fmr1,
Vrp1, Ndc80, CG9240, Pli, ACXD, Bap60, CG43190, CG10286, Wbp2, mir-11182, CG3862, Tom70, eIF4H1, CG5478, CG6180, fsd, Kyat, CG6805, CG10418, CG6178, CR33222, Dhc36C, AMPKalpha, CG8004, snz,
Lrch, GCC185, PNPase, lqf, PAN3, Setx, CG12128, Mpp6, Pex14, lncRNA:CR44127, kst, CG7990, Pp4-19C, Naa30A, VhaM9.7-c, CG8726, neb, pre-mod(mdg4)-AD, CG9921, gudu, mldr, PICK1, CG42336, su(f), Karybeta3,
RpL35, CG10324, CG11858, ball, CG4497, CG10147, CG42613, MEP-1, Atu, FBgn0033356, Pop4, Panx, Rme-8, Ilk, Naa15-16, fab1, CG3857, CG11444, CG9609, ClpP, CG6966, CG31122, Spase22-23, betaNACtes5, a6,
Kdsr, cerv, sti, Tmhs, CG9008, Phm, pre-mod(mdg4)-B, shrb, Chc, CG33170, mud, CG43295, Nopp140, E2f2, CG15456, c(3)G, CG6650, HIP-R, Obp93a, AP-2alpha, Snap29, lncRNA:CR45463, ksh, Cog1, Cog2,
mRpL32, slgA, CDK2AP1, Dg, Pat1, CG6654, CG10543, Hr96, Taf13, Rab2, snoRNA:Psi28S-2626, Spf45, achi, CG8135, mRpL3, CG5131, FBgn0037636, CAP, Rtnl1, snoRNA:Psi28S-3327a, gpp, CD98hc, Trs23, Cep97, ND-MNLL,
CG15814, CG9213, CG17734, fs(2)ltoPP43, Desat1, Dpm2, CheA56a, Cfp1, CG13088, ScsbetaA, Orc4, CG13748, Xe7, CG4364, Irp-1A, RIOK2, tud, CG14818, nanos, CG11790, crok, Ets97D, Mppe, RpS27A, CG1648,
Mgtor, STUB1, Tmf, CG1910, CG14762, lncRNA:CR44294, Ehbp1, CG32344, CG3032, Wnk, CG2993, Socs36E, lva, mus101, Cont, CG3744, CG3253, Ubc2, Uck, CG15484, 14-3-3zeta, cert, Crtc, pcx, CG10336,
Dok, ro, CG18809, CG5902, alc, Rab6, Cyfip, Hsepi, sncRNA:CR43603, snRNA:U2:34ABb, hiw, MFS16, CG11523, px, Pex16, Uch, SAK, Eb1, Ltn1, a10, Pi3K68D, Ssl1, CG1103, tum, Bub1,
Moca-cyp, bou, pre-mod(mdg4)-I, SF2, Las, fand, Ino80, CG11089, Cftr, CG12237, Ppat-Dpck, Sesn, Pgm2a, Meltrin, CG14270, Nup133, CG1622, Ip6k, CG15533, Atg13, ND-B18, CG3163, Rbpn-5, Fkbp39, Nbr,
Ssu72, mib2, Cap-H2, asRNA:CR45481, pim, CG4291, FBgn0265189, Polr2F, mRpS17, lncRNA:CR44078, lncRNA:CR46085, Atg5, CG17124, Vps35, velo, snoRNA:Or-aca5, MnM, mmy, Upf3, Pdss2, CRAT, His2Av, Nmnat, Miro, Cul2,
vap, CG43739, Ube4B, Indy, mip120, CG10077, His4r, CG7544, CG8837, CG6788, Mnt, Unc-115a, CG31729, pod1, Nepl8, CG33941, Taf8, cort, snoRNA:Or-CD11a, CG12818, Bicra, Pgls, Psn, CG9426, CG14100,
Hen1, DIP2, CG12728, CG34150, cyst, Mfe2, CG2906, asp, Cand1, Myo95E, Ranbp21, CG8281, FBgn0259700, lap, dgt6, P5CDh1, CG42245, CG13921, CG7692, Ubqn, Fs(2)Ket, Mocs2A, Ntf-2r, CG42542, Drsl1,
Prosalpha7, CG5235, Arl2, CG12811, CG5742, RtGEF, mh, ND-13B, bug, CG2921, epsilonCOP, Moe, CG44286, Enoph, VhaM9.7-a, CG4707, ergic53, bys, asRNA:CR44416, MrgBP, CG8745, mRpL34, SmB, kuz, CG9641,
esc, raskol, SelR, CG5535, Invadolysin, Prosbeta1, CG30105, Ocho, mir-9380, vir, mei-217, Sod2, fra, MCPH1, G9a, E23, step, Pex11c, pAbp, rgr, Gclm, CG5323, Pp2C1, Srg3, bbc,
HemK2, RpL7, sick, CG13319, stc, Son, Sply, uno, sls, milt, CG12659, ago, Smg5, Arp53D, peng, AsnS, asRNA:CR44512, uncNacbeta, asRNA:CR45891, roh, Vhl, egg, Rpt3, bcd, PTPMT1,
INPP5E, Syx16, CG10809, Tim8, CG4615, Gnpat, Lk6, PDZ-GEF, P58IPK, CG5114, CG4360, AGO2, Axs, Nmda1, Bre1, Sec24AB, RpS28a, CG8010, crol, CG18094, mof, Dbct, Pbp49, Dlg5, Plc21C,
Taf1, CG5815, anne, snoRNA:Psi28S-2444, wts, MTPAP, Dhps, g, CG12643, Mybbp1A, Shmt, Tsen54, ND-24, aft, CG34015, FBgn0031821, CG1812, bdg, Wdr82, vis, CG17896, CG34250, CG42724, dwg, CG9945,
Try29F, RpL40, Ube3a, ctp, COX6B, CG7457, RpL10Ab, DEF8, Top1, CG5877, amon, mri, lncRNA:CR44810, HSPC300, CG3309, msl-1, CG7453, Tusp, LSm7, viaf, pre-mod(mdg4)-E, ATbp, dlt, PpD3, CG2076,
Tmem18, Ccm3, tra, pre-mod(mdg4)-X, mir-303, CG18273, PlexB, CG12608, fkh, DCTN1-p150, elav, CG4297, DnaJ-1, Pgm1, Rab26, lic, CG18528, InR, CG42488, CG7694, CG1233, Past1, spoon, Npc2e, Alp1,
CG6479, blw, CG13097, CG4502, Rga, CG7650, mRpL53, Nurf-38, Mccc2, tHMG1, HUWE1, CG43062, brun, mi, CG15356, tej, Pym, Ripalpha, mir-9378, yps, ph-p, Pex13, CG7322, CG14610, alphaSnap,
Rbf, CG5056, lncRNA:CR44503, Klp3A, ssp3, Dus2, Nop10, Fis1, CG4598, slim, Agpat1, CG11158, fs(1)Yb, CG15743, dsd, Polr2H, CG3587, CG11975, Asph, Hip1, Or67b, Shawn, Kul, CG33981, Csl4,
Scgbeta, Kdm5, CG12118, RpL17, Nipsnap, Taf6, CG32409, CSN4, RpS11, Flo2, CG9630, Rheb, Polr2J, Ercc1, CG9175, CG1275, Mrgn1, Su(dx), lncRNA:CR44966, BOD1, CG14879, Dgat2, Ufd4, Coq5, Rab8,
mir-3643, Dp1, Pfrx, snoRNA:Me18S-C419, sordd1, Nacalpha, CG8841, Usp32, iPLA2-VIA, CDase, pths, toc, CG8320, Patj, shn, mlt, Ance, Alh, CG31249, MBD-like, Non3, REG, Naa20A, Ack, CG2924,
CG31800, CG42564, Idh3a, Srrm1, TrpRS, e(r), Stt3B, cpa, RabX1, Spn88Eb, dnc, lig, moody, CCT7, ena, mTTF, CG42360, SCCRO4, Elys, RagA-B, CG8578, CG9577, Ric, RpS5a, RhoGAP92B,
Rab35, CG5946, Not1, CG16787, CG32638, CG15561, RpL11, jumu, FBgn0014002, COX7C, CG6695, CG1416, Naxe, nrv2, Cdc5, ITP, lncRNA:CR44895, CG8950, CG8089, Mpcp2, Hecw, PGRP-LE, ms(3)K81, CG32576, Ugt36A1,
homer, MKP-4, bun, Pex12, CG42271, CG15877, nesd, Sap-r, COX5B, Fkbp14, CG34308, Nsf2, mth, CG31637, Aprt, RfC3, CG3448, Rab3GAP1, Acsf2, CG9626, pps, CG9536, elm, CG10803, mRpL33,
CG42324, CG7227, Fib, Sps2, Tmem63, CG3817, CG15141, CG13689, CG4553, Ufd1, Ugt316A1, asRNA:CR45806, Rdh1, bocks, CG4887, CG11980, Eip75B, Ubc4, CG10616, CG43293, CG3663, CG12219, rg, Hacd2, Rop,
BuGZ, Rpn6, Smyd5, hyx, pico, Mer, ema, Trpgamma, Ccdc114, CG32085, hop, eEFSec, CG2691, Rs1, mkg-p, Ccs, ras, CG8001, Naa80, Mthfs, CG11263, TAF1B, CG31342, CG11398, Hrb98DE,
CG8036, fok, CG4199, Rel, CG8765, Dpm3, CG7656, brv3, CG4452, POLDIP2, Rab7, CG6191, CG10561, TrxT, E2f1, CG17002, Rpn1, IntS9, Liprin-alpha, thr, dop, CG4972, Vang, Map205, CG10576,
l(1)10Bb, CG12299, CG33932, CG10413, RabGGTb, RpS10b, ATP6AP2, PolZ2, CG3776, pgc, UQCR-14, bdwf, Spt5, CG3277, Hmu, Prtl99C, CG7789, CG32066, Lac, eIF3c, CG2124, CG7148, CG45049, pre-mod(mdg4)-K, mr,
Cog4, sloth1, Dhpr, wdn, Nup50, Apt1, Phb2, CG17574, PIG-T, FBgn0028974, RYBP, CG12698, CG17646, CG8728, vig, CG6693, vig2, CG42353, org-1, snoRNA:Me28S-G980, asRNA:CR45895, pre-mod(mdg4)-AE, RpLP0-like, snoRNA:Or-aca2, CG12929,
CG14641, Vps8, CG5149, CG5592, CG9801, CG11679, Elp5, mask, CG16952, CG33995, Dhc64C, CG17776, qkr54B, CG8319, mys, Ing5, CG1628, eIF5, IleRS, CG31516, La, ric8a, icln, CG18596, CG3337,
shtd, RanGAP, Usp47, fliI, alpha-Catr, Ythdf, srw, PGAP5, Rpe, FBgn0086047, Galphas, CalpA, Zw10, CG5554, bwa, Dora, SelG, Tfb1, qkr58E-1, CG17343, DnaJ-60, T48, SrpRalpha, CG30156, CG32112,
Pfdn1, RanBP3, CG4282, cue, CG1943, CG18259, Hcs, mRpL37, flw, Asx, CG3777, lncRNA:CR44068, CG13531, Polr2D, Sse, CG11409, Pi3K21B, CG31229, BBIP1, CG13390, HP5, CG8490, udd, CG7556, CG10973,
Lap1, CG8289, Pex2, stl, CG33332, CG13326, CG18622, p115, tral, Ype, Sox102F, CG5653, CG31021, RpL35A, lncRNA:CR45473, CG2991, eas, cni, Pop2, Spn88Ea, bc10, MICAL-like, FBgn0026370, CG10565, JhI-21,
dmpd, CG3008, CG46312, cib, REPTOR, CG34348, simj, GCS2beta, Pof, Khc-73, CG42518, CG5721, Sbat, Nelf-A, tun, CG34290, Obp99b, Art8, CG6005, CycB3, CG1309, Ufc1, CG7341, CG4537, Regnase-1,
r-l, ND-MLRQ, Tpt, MCTS1, Rrp42, CG7332, Vps36, Dek, Atg17, CG42553, Liprin-beta, Paf-AHalpha, asRNA:CR44019, CG13955, Prosalpha5, jb, CG34316, CG15099, Kdm3, CG6983, apt, Clamp, FBgn0010812, CG7824, Su(var)3-3,
l(2)k14505, Ufm1, asRNA:CR45929, ImpL2, magu, ssx, Cks85A, CG3652, Mocs2B, Atox1, Tsp3A, crn, Ggamma1, Dph2, CG5335, mRpL11, SLIRP2, CG7523, CG31955, CG17834, RpL26, CG16935, Acn, CG7115, lncRNA:CR46102,
cathD, btn, lncRNA:CR44440, CG15739, Rm62, tRNA:Ala-AGC-2-8, NiPp1, lncRNA:CR44619, sdt, Pdk, Rb97D, mGluR, wmd, NK7.1, CG30394, CG11170, TfIIA-S, CG5953, bbx, CG5126, aralar1, Mcr, Ugt35D1, lncRNA:CR43626, CG7945,
Epg5, Not10, Npc1a, CG18011, Hph, Sema1a, CG8195, Edem1, nemy, CG7099, mir-994, Hrd3, CycD, Jarid2, bmm, CG13096, CG2519, CG6583, CG5327, Hsc70-5, CG12713, Sans, RpL18A, pinta, pre-mod(mdg4)-W,
fs(1)h, hts, Unc50, Rpt4, CCHa1-R, Tango9, Nemp, CG30094, Cul5, Tsp42Ed, CG9427, Samtor, CG5500, Mef2, mdu, DNAlig1, CG13692, Tcs5, CG34313, Rcc1, CG2200, CG10462, asRNA:CR11538, spn-E, Sod1,
CG30338, robl, ERR, AdipoR, tRNA:Trp-CCA-2-2, Fancm, drn, CG6282, CG1607, CycT, Atg18a, eag, CG4440, sncRNA:649, Ntf-2, TfIIS, Ada, CG1265, Cortactin, amrt, Ulp1, RpL24, gny, Surf4, dgo,
gdl, CG5174, CG14036, CG34345, modSP, CG6686, CG11755, Gapdh2, gus, pck, cnir, BckdhA, ND-SGDH, CG4984, Klp67A, CG32832, CG6845, Adar, LysRS, Prat, galectin, CR43671, CG32243, CG33331, Manf,
RpS16, CG44303, CG42832, Hexo2, CG16721, Hil, Myd88, Sec61beta, Kank, ND-49, CG2931, Prx6a, Cyp40, dos, Psf2, Ankle2, CG9386, qkr58E-3, Kpc2, CG2930, Tsp42Ef, RpS3A, squ, Ak2, FBgn0033465,
RpL36A, CrebB, CG5645, CG17746, Zdhhc8, CG13001, Psa, smo, Pp2A-29B, Pdxk, Pax, Rab30, cpo, CG6685, Or9a, CG31195, Nt5a, su(w[a]), CG17712, lmgA, Ras85D, inc, beag, COX7A, Pal1,
CG32579, nmo, mtd, Surf6, CG5555, betaGlu, Mic26-27, CG4239, Gs2, Hmr, CG10948, CG3009, CG4455, Hsp83, Epp, Mtmr6, Slbp, Apoltp, PrBP, CG8611, CG17486, CG8668, Polr1A, CG14646, Sec61gamma,
CG14683, Ndf, Cyt-c1, CG45099, CG9154, snoRNA:Me28S-A982a, rngo, RpS18, Nipped-A, side-VII, CG12375, Cbl, CG30389, CG4610, dj-1beta, Gk2, GstE13, His3.3A, pre-mod(mdg4)-U, Atac1, FBgn0028336, RpL15, Fbxl4, CG31650, Fadd,
CG9302, Ythdc1, Lectin-galC1, Mvk, Flacc, hdm, Vha68-1, ATPsynCF6, CG12948, pre-mod(mdg4)-H, CG14657, FASN1, Prim2, bif, CG34163, prel, CG18659, GLaz, solo, Graf, snoRNA:Me28S-G3255a, CG9705, CG4612, CG14244, CG10949,
RabGGTa, sina, FBgn0001974, dom, DCP2
